NFE2L2
Homo sapiens, Harmonizome dataset MotifMap Predicted Transcription Factor Targets

nuclear factor, erythroid 2-like 2. This gene encodes a transcription factor which is a member of a small family of basic leucine zipper (bZIP) proteins. The encoded transcription factor regulates genes which contain antioxidant response elements (ARE) in their promoters; many of these genes encode proteins involved in response to injury and inflammation which includes the production of free radicals. Multiple transcript variants encoding different isoforms have been found for this gene. [provided by RefSeq, Jan 2012] (NCBI Entrez Gene Database, 4780)

Set type: transcription factor
Association: target gene-transcription factor associations predicted using known transcription factor binding site motifs
Measurement: association by computational motif search

Genes (83):
ABCC5-AS1, ACYP2, AHCYL1, ANAPC16, ARHGAP31, ATG9A, ATP1B1, BACH1, BCL2L1, BEND6, BRD2, CNTN1, DUSP14, E2F1, EHF, ENO1-AS1, EPB41, FANCG, FGF9, FLNC, FTL, GABARAPL1, GAPDH, GAST, GHITM,
GLIPR1, HIF3A, HMBS, HSP90AB1, IFRD1, IKBKG, IL6, KIAA0087, LAMB2, LAMC1, LINC00640, LINC00693, LNP1, LOC100507462, LOC100507557, MAFG-AS1, MAMLD1, MAX, MEST, MIR100HG, MIR142, MIR4435-1, MIR4664, MKLN1, MLLT11,
NDUFS2, NIPBL, NUDT10, PAFAH1B1, PCDHAC2, PCMT1, PSMA3, PSMD7, RAB5IF, RABEP1, RREB1, RXRA, SCARNA16, SH3BGRL2, SH3BP1, SLC16A9, SLCO3A1, SMIM29, SPNS2, SPTBN4, SQSTM1, SRPX2, STMN2, TBK1, TEX19,
TLL1, TMCC2, TMEFF2, TNIK, TUBA1C, UCHL1, VANGL2, YAP1
